GO term: protein-containing complex organization
Species: Mus musculus
Database: Gene Ontology annotations
Description: Any process in which macromolecules aggregate, disaggregate, or are modified, resulting in the formation, disassembly, or alteration of a protein complex.
Identifier: GO:0043933
Synonyms: protein complex subunit organisation; protein complex subunit organization
Parent terms: is a cellular component organization
Child terms with annotated genes: protein-DNA-RNA complex organization (1); nuclear pore organization (16); protein-containing complex disassembly (152); protein-containing complex remodeling (32); intermediate filament polymerization or depolymerization (3); protein-containing complex assembly (2377); protein-DNA complex organization (171); protein-lipid complex organization (53); protein-RNA complex organization (1238)
Aspect: biological process
Further genes annotated only to more specific terms: 2534
Evidence codes: IEA electronic annotation; IMP mutant phenotype; ISO sequence orthology

Genes annotated directly (4):
- Washc5 (WASH complex subunit 5): acts upstream of or within, IMP (has input WASH complex) PMID:26572744; ISO PMID:30061306
- Uvrag (UV radiation resistance associated gene): involved in, IEA
- Ckap5 (cytoskeleton associated protein 5): involved in, IEA
- Plec (plectin): involved in, IMP PMID:16608880
